Shinella sp. HZN7: curated Gene Ontology annotations
Source: UniProt-GOA
Evidence codes: EXP inferred from experiment

(S)-6-hydroxynicotine oxidase activity (molecular function, GO:0018531)
- nctB ((S)-6-hydroxynicotine oxidase): enables, EXP PMID:25002425
